Disease: autosomal dominant nonsyndromic deafness 67
Species: Drosophila melanogaster
Database: Alliance of Genome Resources disease annotations
Description: An autosomal dominant nonsyndromic deafness that has material basis in mutation in the OSBPL2 gene on chromosome 20q13.
Identifier: DOID:0110588
Synonyms: autosomal dominant deafness 67; AUTOSOMAL DOMINANT NONSYNDROMIC HEARING LOSS 67; DFNA67; OSBPL2-related condition
Parent terms: is a autosomal dominant nonsyndromic deafness
Evidence codes: IEA electronic annotation

Associated genes (1):
- CG3860 (uncharacterized protein): implicated via orthology, IEA based on OSBPL2 (Hsa), Osbpl2 (Mmu)
